Gene set: HP_COLONIC_EOSINOPHILIA
Species: Homo sapiens
Database: MSigDB 2026.2.Hs, Human Phenotype Ontology
Description: Colonic eosinophilia. An excess of eosinophilic cells in colonic tissue, i.e., eosinophilic infiltration in the colon. [PMID:21922029]
Exact source: HP:0031813

Members (5):
- ARPC1B (actin related protein 2/3 complex subunit 1B)
- ITGAV (integrin subunit alpha V)
- CARD11 (caspase recruitment domain family member 11)
- JAK1 (Janus kinase 1)
- RNU6ATAC (RNA, U6atac small nuclear)
